Cell type: Floor plate, Embryonic stem cells
Species: Homo sapiens
Database: singleCellBase
Papers: Modeling neural tube development by differentiation of human embryonic stem cells in a microfluidic WNT gradient
Tissue: Embryonic stem cells

Markers, PMID 32451506 (3):
FOXA1, FOXA2, SHH
